# Precursor Cell Lymphoblastic Leukemia Lymphoma

Organism: Homo sapiens
Source: Enrichr library DisGeNET
Set type: genes associated with a disease
Resource: https://www.disgenet.org

Genes (617):
CD28, JAK3, HRX, OPN1SW, SOCS3, MTHFR, WDTC1, BLID, PNN, ROR1, SLCO6A1, TP63, ERG, NR1I3, IKZF3, ERCC1, ZAP70, LXN, MLLT10, STIL, PRKAB1, ITPA, CEBPA, ERCC2, CSPG4,
MIR125B1, MEF2D, NR0B2, HOXA@, NKX3-1, JAK1, MIRLET7B, IGHV1-12, KIR2DS1, CD40LG, SNORD116@, MIR181A1, SIX6, ARR3, CCL25, MIR128-2, FPGS, PVR, IL4, DLL4, TOP2A, LINC01411, MOGS, MIR181A2, PCDH10,
ZEB1-AS1, SIAH2, FLT3LG, IRS1, ATF3, ZNF296, FANCB, TCL1B, H2AZ1, EFNA5, PML, FLT1, MERTK, DUX4, PRF1, CAMP, EBF1, EIF2AK2, BTG1, BAALC, IGF1, IL1A, HMGA2, TRBV20OR9-2, IL11,
TAT, FHIT, PIK3CD, SCT, HSPB1, CYBB, CD7, AGFG1, KRT7, BAG4, RARA, WLS, SALL4, SP1, TNFSF10, BIRC7, LINC01194, GSTT1, SYK, WBP1L, SPP1, MSI2, CDH11, PTPN6, STEAP1,
CASP2, SHH, CDKN1C, MAP1LC3B2, PTP4A3, MTRR, MIR196A1, EBI3, KCNH2, THPO, STAT5B, RUNX1, HMOX1, BLACE, CXCR3, CD24, KRT20, HOXA11, PIP4K2A, CDK6, RTEL1, SLC19A1, IL16, TNFRSF1A, TRIM33,
SPARC, IL3RA, LIG4, CCR7, WT1, ATF4, TNFSF8, IFNA13, CCL2, CYP2E1, HLA-DRB1, MME, EIF5A, PKLR, CYP1A2, ABL1, ENO2, ZDHHC18, CCL18, CXADR, BCL11A, CEP72, TTC12, PRKAA2, CD6,
CASP10, CMPK2, HMMR, PLEKHG2, NT5C2, AUTS2, PRKAA1, SMARCA1, BCRP3, FGFR1, CPA2, FAS, TWIST2, EZH2, MECOM, SLC3A2, S100A4, TSGA10, HLA-DQB1, PRDM9, IL24, B3GAT1, NPM1, GSTP1, CD79A,
OPRK1, CSF3, DDC, PRAME, TAL1, KIR2DL1, SNAP25, MDM4, KAT2A, IDUA, SOD2, CDKN1A, LEPR, CD99, CDT1, CRHR1, HLF, CASC3, CEACAM6, CDR3, CNTNAP1, MMP2, MIR155, LMO2, MTX1,
PAG1, ADA, CALCA, EPHX1, PNP, APELA, SLC29A2, IL7, SLC12A9, DNER, HERPUD1, TRGC1, MPO, RUNX1T1, DDIT3, AKT1, CDC20, MIR34B, HPGDS, MET, BRAF, HLX, RAG1, DAZAP1, BUB1,
DEPDC5, SSBP2, LEF1, NFKB1, CDKN2B-AS1, TYK2, TAL2, MIR125B2, CD8A, MDM2, TCF3, SP4, ADAMTSL5, DERL1, F13A1, ALK, PDE1A, P2RY8, SETD2, GEM, ABCC1, EP300, HMGB1P5, ADRB2, UHRF1,
CBFA2T3, FLT3, MPG, MIR144, CDK4, BTK, PRKAR1A, CHEK1, CXADRP1, JAK2, STMN1, MSH2, IDH1, SPG7, MIR374B, IL10, MBL2, GYPC, CCR9, DPP4, FCRL1, BIRC2, CDKN2A, A2ML1, TP73,
XPO1, PDE3B, CDK2, MAP2K7, ANPEP, CBFB, KIT, ETV6, CFLAR, RCSD1, GFER, ALL1, GADD45A, TBC1D9, NDUFAF6, BCL2L11, ARID5B, UGT1A1, NSD2, NOTCH3, TCF7, IL18R1, KLRC4-KLRK1, BMP6, TRG,
CEBPE, IGH, MLLT1, HFE, PRRC1, SLIT2, ZFP36L1, CCND1, CEACAM1, PPP1R13B, ATP11A, PPARA, RB1, KAT6A, CSF1, COL18A1, IFNA1, MYB, PRKACA, CREB1, FOXO4, TNFRSF8, ISYNA1, UCN, PTEN,
PRDX2, RASSF10, IL1RN, KIR3DL2, RFC1, TMSB4X, BMI1, CXCL8, TPMT, MS4A1, HLA-DRB4, BCL11B, GIPC2, NAT2, BAX, MDK, TOM1, FAM194C, RPS27, TOP1, FCGR2B, NQO1, BLNK, MIR17, DHFR,
GATA3, ARNT, RAPGEF3, TAC1, XRCC1, CYP1B1, YY1, GLI3, CD27, TCF7L1, MTAP, NRP1, PMAIP1, SERPINE1, UHMK1, IGF2, MLLT6, NMU, PDLIM5, TACR1, FMN2, ARHGAP24, SAI1, FLT4, ZNF384,
DNM2, AFF3, SH2B3, AICDA, SMAD7, MTTP, MPEG1, CXXC5, KLRK1, PAX5, SCLY, CRKL, ACTG1, TYMS, DNMT1, LIPA, VAV1, PIK3CG, HLA-DQA1, SEPTIN4, PCDHA@, SPRED1, MEF2C, TNF, STAT3,
IFNG, NR3C1, GGH, LEP, WT1-AS, CD14, CRLF2, HSPA4, SOX4, ZBTB16, NKX2-5, ABCC4, LBX1, CES1, ABCB1, PTPRJ, NUP214, BCR, FUT4, HPRT1, CYP2C8, CLEC12A, GSTK1, PSMB5, ADAMTS18,
DPH1, TMEM132D, CD38, S100A6, IFNB1, IL1B, CASP8AP2, AFF1, HCK, VPREB1, TGFB1, MYC, MMP1, AFF4, ASNS, ZMIZ1, NLRP2, LMO1, LMNA, COLEC10, ASRGL1, MOS, GFI1, KRAS, NUDT15,
HOXA9, MMP9, PTPN11, EWSR1, CD86, CAST, CYP3A5, SLA, CSF2, MAPK1, SUB1, MCM2, MEIS1, APAF1, RAB40B, DPYD, EIF3A, GRB10, NCAM1, NFATC2, PIK3CB, TUBB, COX8A, PRPS1, EPHA3,
CYP2D6, GNB1, SLC7A5, SIRT1, MSH3, MCL1, GZMB, BCRP2, IGF1R, CRYZ, IL7R, CASR, VEGFA, PNPLA3, CD34, CD19, CCNA2, TLX1, KAT2B, NFE2L3, IL3, AURKA, BCL2, ACKR3, IL2RA,
CXCR4, ITGA4, TARP, IL2, ZFP36L2, CASP8, CD44, CXCL12, TBL1XR1, NXT1, ZNF230, CD22, WDHD1, HLA-DPB1, LYL1, ATR, ID4, TERT, GSDMB, NBN, HOXD4, PTPRC, ANKS1B, SPHK2, PSMB6,
SPIDR, EPO, ATN1, CYP1A1, IL15, CD1D, PDGFRA, NOTCH1, TG, TCL1A, SLC27A4, CREBBP, TP53, HLA-C, STAT5A, IKZF2, MLLT3, CYFIP1, PLK4, FUS, CD70, VCP, ZNHIT3, MRPL28, ABCG2,
CD47, PRDM14, CDKN2B, EVPL, BHMT, DLL1, CDKN1B, CD80, SACM1L, BCL6, TRIM13, LGALS3, COL11A1, GLS, DHX32, EBP, PBX4, FOXO3, ST8SIA6, KIR3DL1, RBPJ, PBX1, NRAS, CXCL10, TLX3,
GATA1, FBXW7, FAP, GSTM2, CDKN3, EPOR, DDX41, PHGDH, RALGAPB, CCN2, GSTM1, PMEL, TTK, MIR196B, JMJD1C, SOX11, RASSF1, CDX2, CD40, PIK3CA, PYGL, IGFBP7, LCK, KMT2A, PLK1,
IRF3, ASPG, CIB1, ATM, CD33, ZEB2, IDH2, HSP90AA1, CBLB, IKZF1, HMGB1, HTC2, FIP1L1, NOTCH2, IGFBP2, EPHA1, CASP3
